Organism: Homo sapiens
Source: Enrichr library Rare Diseases AutoRIF Gene Lists
Set type: genes associated with a disease
Resource: https://amp.pharm.mssm.edu/geneshot/

Genes (22):
- PPP2R5B (protein phosphatase 2 regulatory subunit B'beta)
- CYCS (cytochrome c, somatic)
- SDHD (succinate dehydrogenase complex subunit D)
- SMC3 (structural maintenance of chromosomes 3)
- ITGB3 (integrin subunit beta 3)
- ITGA2 (integrin subunit alpha 2)
- TUBB1 (tubulin beta 1 class VI)
- HDAC8 (histone deacetylase 8)
- MEN1 (menin 1)
- NRXN2 (neurexin 2)
- SMC1A (structural maintenance of chromosomes 1A)
- MYCN (MYCN proto-oncogene, bHLH transcription factor)
- ANKRD26 (ankyrin repeat domain 26)
- FLNA (filamin A)
- ABCG5 (ATP binding cassette subfamily G member 5)
- MMP20 (matrix metallopeptidase 20)
- CDCA5 (cell division cycle associated 5)
- GATA1 (GATA binding protein 1)
- NIPBL (NIPBL cohesin loading factor)
- MYH9 (myosin heavy chain 9)
- RAD21 (RAD21 cohesin complex component)
- ABCG8 (ATP binding cassette subfamily G member 8)

Gene list: Chromosome 11q partial deletion
